SCAPER human tf ARCHS4 coexpression
Homo sapiens, Enrichr library ARCHS4 TFs Coexp

Set type: genes whose expression correlates most with the named gene across public RNA-seq samples
Resource: http://amp.pharm.mssm.edu/archs4

Genes (299):
CTD-2554C21.2, ZNF660, ZNF37BP, ANKRD20A19P, GSTA4, BCLAF3, AP002962.1, GRIA2, PCLO, RGPD5, ZNF99, TULP4, CYP46A1, PTEN, TMEM236, ENPP5, NPFFR1, RFX6, RP1-37M3.8, MORN3, DMAC1P1, PCSK2, DAAM1, ROBO2, NDUFA9P1,
OLA1P3, CSNK1A1, ARID1B, PCDHAC1, DSTYK, RP3-391O22.3, CDKL5, GALR1, SRSF11, SCG5, RP11-749H20.3, RUNDC3B, ANKRD12, ZNF667, MAGI2, TTC3, FRG1HP, RP11-111M22.2, AC006355.3, CUX2, LUZP2, TPH2, RPAP2, ANK2, LRRTM3,
KAT6B, USP49, LHFPL5, SNX18P25, RP11-631M6.2, AP3B2, AK9, PCDH15, AL022397.1, SSTR2, MAP3K13, LRRC7, EIF1B, ZNF527, RAB2B, RGS17, KCNV1, HLTF, PACRGL, DPYSL2, RUNX1T1, ADAM22, RIMS2, ANKRD54, AP5S1,
SPATS2, AL513412.1, METTL6, RP11-386I23.1, ZNF382, LINC02210, GRM7, LDHAL6CP, BP-21201H5.1, PCDHA10, C2CD4A, ARID4A, SCRG1, MAP2, MAP1B, NPAP1, BRD8, CCDC148, ENPP2, KIF21A, SLX4IP, FER, PABPC1P11, ZNF292, PUS3,
DDX25, ZC3H6, MYT1L, SLC30A2, AAK1, CCDC191, EPB41L4A, EFCAB6, KRR1P1, DMAC2L, KRABD2, AKAP9, SPATA6L, SCG2, KMT2E, PATE4, RUFY2, MAPK10, THAP6, TUBA1A, DNM3, ASTN2, SLC5A2, THAP12P9, CNTN4,
NEK1, RPL12P20, ASRGL1, ZNF562, AC159540.14, ZNF91, ZBTB10, RP11-209M4.1, PTPRN, TTLL7, CSPG4P12, CPLANE1, LCLAT1, MTMR7, JAKMIP2, RP11-646I6.3, TUT4, NUP42, GDAP1, DZIP3, ZNF286B, FAM228B, ASB3, ANKRD36C, RP4-603I14.3,
KIDINS220, CACNG8, BEX4, AC008565.1, PPP1R9A, RP11-351O1.4, TSPYL1, SCG3, ABI2, CD200, OPRM1, CHD9, BPTF, TMEM78, CCDC171, CCDC88A, GSTO2, SLITRK2, EFCAB5, SNTG2, UNC80, RIC3, CLN5, TCF4, CFAP69,
TMEM17, ZNF674, ZNF90P3, OTUD6A, HYKK, ANKRD36BP2, DPP10, TMEM169, PUS7L, ZNF483, TTC19, ISL1, ZMYND19P1, RP11-460G11.2, ZNF716, SANBR, SVOP, SRGAP3, CARF, TTR, HSD17B2, UPF3B, ANKRD36, SLFN12L, TMEM196,
PTPN4, CTC-281F24.3, AC068657.2, RP1-217P22.2, TCEANC, RASAL2, PAK3, SNTG1, N4BP2L2, AP006285.2, ODF2L, C2orf92, ILDR2, SLITRK1, CEP126, ZNF37A, RP11-307A17.2, SNX18P1Y, ZNF529, SFXN2, SLC30A8, ZNF471, FBXO48, ZNF177, MRLN,
LRP2BP, DYNAP, SCN3A, TRIP11, ZDHHC15, BAZ2B, ARL17B, ASXL3, RBM6, CCDC169, PAAF1, DENND4A, NBEA, TRMT9B, ZNF624, CCDC90B, ANKRD20A5P, OGA, MARCHF6, CEP95, ZBTB8B, GUSBP3, FAM47E, DISP2, ADGRG2,
HTN1, PCDH17, RGPD6, ADAMTSL3, MIPOL1, AC092835.2, SDCCAG8, C3orf70, INTU, ANKRD36B, ZNF713, ZNF704, NUDT3, PCDHA4, BEX1, LRMDA, KIF3A, DCDC1, ERO1B, RP5-1000K24.2, ANKS1B, RP11-236P24.1, SIGLEC8, ZNF568, LRRTM4,
ATRX, RP1-76C18.1, HCAR1, KCNG4, FXYD6, RP11-484L7.2, GRIA3, ZSCAN30, AP006285.1, ZNF891, SMIM8, CORIN, GTF2IP7, FRK, RNF180, PNISR, FRRS1L, SEZ6L, SKP1, LYSMD1, TMEM178B, NCAM1, BMS1P1, SGK3
